GO term: regulation of retrograde axon cargo transport
Species: Danio rerio
Database: Gene Ontology annotations
Description: Any process that modulates the frequency, rate or extent of retrograde axon cargo transport.
Identifier: GO:2001017
Synonyms: regulation of retrograde axonal transport
Parent terms: is a regulation of intracellular transport; is a regulation of microtubule-based movement
Regulates: regulates retrograde axonal transport
Aspect: biological process
Evidence codes: IMP mutant phenotype

Genes annotated directly (1):
- bicd1a (BICD cargo adaptor 1a): involved in, IMP PMID:31541015
